Transcription factor: E2F8 (E2F transcription factor 8)
Species: Homo sapiens
Database: ChEA3 tissue library, pancreas
Content: genes co-expressed with the factor in samples of this tissue

Co-expressed genes (300):
NCAPH, MCM10, UHRF1, CKAP2L, KIF18A, SHCBP1, MCM3, DTL, NCAPG2, AURKA, GINS1, RAD54L, KIFC1, FANCI, E2F1, DSCC1, MCM4, NCAPG, ORC1, RACGAP1, KIF20A, DSN1, SPAG5, TK1, RAD51,
PRC1, HJURP, ZWINT, CDCA5, CDC45, CCNA2, CENPO, MYBL2, GTSE1, MTHFD1, KIF23, HASPIN, CCNF, PLK4, LMNB2, EXO1, CDC6, CDCA7L, PLK1, KIF2C, TRIP13, ESPL1, CKAP2, FOXM1, TACC3,
KIF11, CDCA8, KIF4A, ATAD2, EZH2, EME1, TICRR, DIAPH3, FEN1, NUSAP1, BUB1B, CIT, CDK1, INCENP, KIF24, TCF19, MELK, MCM6, DLGAP5, NCAPD2, BUB1, BLM, KIF22, MCM2, NCAPD3,
DHFR, ACOT7, BIRC5, RFWD3, TPX2, CCNE1, KIF14, WDHD1, TYMS, STIL, TEDC2, CDCA4, ARHGAP11A, CIP2A, CDC25A, PCNA, CENPA, TROAP, BORA, CENPI, LMNB1, MGME1, PHF19, SACK1D, POLQ,
ANLN, TOP2A, DNMT1, MCM7, TMPO, E2F7, DEPDC1, TIMELESS, POLA2, CDCA7, SMC4, CDC20, FIGNL1, KIF18B, CDT1, AUNIP, ATIC, MCM8, CHEK1, CHAF1A, PRR11, RNASEH2A, NDC80, HROB, UBE2C,
ZNF887P, MTBP, CDCA2, MCM5, RUMY1, SMC2, PKMYT1, MRGBP, MCIDAS, TRAIP, DDIAS, AC243687.1, SAE1, RFC2, PSRC1, PAICS, ADORA2B, NEMP1, GEN1, PRIM2, CEP55, ECT2, BCL2L12, SPC24, FBXO5,
LIG1, DONSON, MSH2, ALYREF, BRIP1, SNX5, RMI2, SPDL1, RAD54B, ZNF488, MASTL, CKAP5, H2AX, FANCG, HOXB7, SGO1, UCK2, RUVBL2, KNL1, CENPH, PA2G4, DBF4, AHCY, AURKB, IRAK1,
ERCC6L, CENPN, SPIN4, HDGF, TTK, BRCA2, ASPM, PIMREG, HSF2BP, ZWILCH, SRSF2, CABLES2, UBE2T, UNG, HNRNPAB, CSE1L, PARPBP, RAD51AP1, MTFR2, CCNB1, NSD2, OTX1, PRMT5, KNSTRN, KIF15,
CDC25B, WDR62, CDCA3, LIN9, MKI67, CCNE2, OSR2, TOPBP1, SIX1, KPNA2, RRM2, CDC25C, NEK2, TCFL5, SIGMAR1, SIX4, DDX12P, NDC1, ZW10, DNAAF5, CSTF2, DNA2, ZIC5, TEAD4, DTYMK,
SSRP1, MRPL12, SLC35F2, RUMY4, RP11-381E24.1, POGLUT3, KCTD5, SGO2, ERFE, HMMR, HMGB2, RFC5, COTL1, NUP85, ADISSP, CGAS, TUBG1, FAM111B, CENPM, TCOF1, TPD52L2, RDM1, TUBB, TUBA1B, BZW2,
CTPS1, NSUN2, CDC7, NSDHL, RUVBL1, PPM1G, G2E3, WDR76, PPP2R5D, C5orf34, TFDP1, CCNB2, DDX27, CCT5, DARS2, RFC4, PRIM1, HELLS, ESCO2, KIF20B, NOLC1, TUBA1C, FANCE, GNL3LP1, NUP107,
USP39, MRPL37, LBR, TOMM40, GART, NUF2, PFN1, PPP1CA, E2F3, POP1, NRM, NUDCD1, BUB3, DKC1, NEMP2, POC1A, AXL, RFC3, CDK2, GEMIN4, RRM1, KNTC1, KMT5A, RAET1K, DNAJC9
